# Adipocytes, Visceral Adipose progenitor cells

Organism: Mus musculus
Source: singleCellBase
Tissue: Visceral Adipose progenitor cells

Markers, PMID 31767614 (1):
- Sca1

Subtypes: Adipose progenitors
Papers: Refining the adipose progenitor cell landscape in healthy and obese visceral adipose tissue using single-cell gene expression profiling
